HP_ABNORMAL_INTRAOCULAR_PRESSURE
Homo sapiens, MSigDB 2026.2.Hs, Human Phenotype Ontology

Abnormal intraocular pressure. An anomaly in the amount of force per unit area exerted by the intraocular fluid within the eye. [https://orcid.org/0000-0002-0736-9199]

Exact source: HP:0012632

Members (38):
- DSE (dermatan sulfate epimerase)
- GLIS3 (GLIS family zinc finger 3)
- TEK (TEK receptor tyrosine kinase)
- CYP1B1 (cytochrome P450 family 1 subfamily B member 1)
- GRHL2 (grainyhead like transcription factor 2)
- FOXE3 (forkhead box E3)
- OVOL2 (ovo like zinc finger 2)
- COL2A1 (collagen type II alpha 1 chain)
- CHRDL1 (chordin like 1)
- HLA-A (major histocompatibility complex, class I, A)
- COL18A1 (collagen type XVIII alpha 1 chain)
- CHST14 (carbohydrate sulfotransferase 14)
- FN1 (fibronectin 1)
- LOXL1 (lysyl oxidase like 1)
- EFEMP1 (EGF-like fibulin extracellular matrix protein 1)
- PITX3 (paired like homeodomain 3)
- HLA-DRB1 (major histocompatibility complex, class II, DR beta 1)
- RDH8 (retinol dehydrogenase 8)
- ASB10 (ankyrin repeat and SOCS box containing 10)
- C1QTNF5 (C1q and TNF related 5)
- ASPH (aspartate beta-hydroxylase)
- MYOC (myocilin)
- SLC39A14 (solute carrier family 39 member 14)
- ZEB1 (zinc finger E-box binding homeobox 1)
- NOS3 (nitric oxide synthase 3)
- PTPN22 (protein tyrosine phosphatase non-receptor type 22)
- VSX1 (visual system homeobox 1)
- ADAMTS17 (ADAM metallopeptidase with thrombospondin type 1 motif 17)
- FAS (Fas cell surface death receptor)
- CLN3 (CLN3 lysosomal/endosomal transmembrane protein, battenin)
- LTBP2 (latent transforming growth factor beta binding protein 2)
- HMX1 (H6 family homeobox 1)
- HGD (homogentisate 1,2-dioxygenase)
- PRSS56 (serine protease 56)
- COL8A2 (collagen type VIII alpha 2 chain)
- LMX1B (LIM homeobox transcription factor 1 beta)
- NFIA (nuclear factor I A)
- PXDN (peroxidasin)
